PMC2763507__F1
Homo sapiens, Harmonizome dataset PFOCR Pathway Figure Associations 2023

Bipolar disorder: involvement of signaling cascades and AMPA receptor trafficking at synapses (Pathway Figure Optical Character Recognition, )

Study: PMC2763507
Link: https://pfocr.wikipathways.org/figures/PMC2763507__F1.html
Set type: pathway

Genes (7):
GAP43, CREM, BAD, BDNF, JUND, ATF1, MARCKS
